# Cefapirin

Organism: Homo sapiens
Source: Probes & Drugs

Targets (18):
- APEX1 (apurinic/apyrimidinic endodeoxyribonuclease 1): biochemical pActivity 5.07
- DACA: inhibitor; drug target
- DACB: inhibitor; drug target
- DACC: inhibitor; drug target
- FTSI: inhibitor; drug target
- KDM4E (lysine demethylase 4E): biochemical pActivity 4.6
- L3MBTL1 (L3MBTL histone methyl-lysine binding protein 1): biochemical pActivity 4.8
- MAPT (microtubule associated protein tau): biochemical pActivity 4.7
- MRCA: inhibitor; drug target
- MRCB: inhibitor; drug target
- MRDA: inhibitor; drug target
- NFO: biochemical pActivity 4.8
- NR1I2 (nuclear receptor subfamily 1 group I member 2): biochemical pActivity 4.78
- PBPA: inhibitor
- POLB (DNA polymerase beta): biochemical pActivity 4.85
- RECQL (RecQ like helicase): biochemical pActivity 4.95
- TDP1 (tyrosyl-DNA phosphodiesterase 1): biochemical pActivity 5.35
- TGR: biochemical pActivity 4.35
